# inner cell mass cellular morphogenesis

Organism: Rattus norvegicus
Source: Gene Ontology annotations
Aspect: biological process
Evidence codes: IEA electronic annotation; ISO sequence orthology

The morphogenesis of cells in the inner cell mass.

Genes annotated directly (3):
- Lats1 (large tumor suppressor kinase 1): acts upstream of or within, ISO | involved in, IEA
- Sox17 (SRY-box transcription factor 17): acts upstream of or within, ISO
- Lats2 (large tumor suppressor kinase 2): acts upstream of or within, ISO | involved in, IEA

Identifier: GO:0001828
Parent terms: is a cell morphogenesis; is a embryonic morphogenesis; part of inner cell mass cell differentiation
